Organism: Mus musculus
Source: MSigDB 2026.2.Mm, GO biological process

Members (88):
- Anxa1 (annexin A1)
- Ascl2 (achaete-scute family bHLH transcription factor 2)
- Batf (basic leucine zipper transcription factor, ATF-like)
- Bcl3 (B cell leukemia/lymphoma 3)
- Bcl6 (B cell leukemia/lymphoma 6)
- Brd2 (bromodomain containing 2)
- Brd4 (bromodomain containing 4)
- Ccl19 (C-C motif chemokine ligand 19)
- Ccr2 (C-C motif chemokine receptor 2)
- Ccr7 (C-C motif chemokine receptor 7)
- Cd46 (CD46 antigen, complement regulatory protein)
- Cd69 (CD69 antigen)
- Clec4d (C-type lectin domain family 4, member d)
- Clec4e (C-type lectin domain family 4, member e)
- Cracr2a (calcium release activated channel regulator 2A)
- Entpd7 (ectonucleoside triphosphate diphosphohydrolase 7)
- Eomes (eomesodermin)
- Ep300 (E1A binding protein p300)
- Fcer1g (Fc receptor, IgE, high affinity I, gamma polypeptide)
- Fgl2 (fibrinogen-like protein 2)
- Foxp3 (forkhead box P3)
- Gadd45g (growth arrest and DNA-damage-inducible 45 gamma)
- Gata3 (GATA binding protein 3)
- Hlx (H2.0-like homeobox)
- Hmgb1 (high mobility group box 1)
- Ifng (interferon gamma)
- Il10 (interleukin 10)
- Il12a (interleukin 12a)
- Il12b (interleukin 12b)
- Il12rb1 (interleukin 12 receptor, beta 1)
- Il12rb2 (interleukin 12 receptor, beta 2)
- Il18 (interleukin 18)
- Il18r1 (interleukin 18 receptor 1)
- Il2 (interleukin 2)
- Il23a (interleukin 23, alpha subunit p19)
- Il27 (interleukin 27)
- Il4 (interleukin 4)
- Il4ra (interleukin 4 receptor, alpha)
- Il6 (interleukin 6)
- Il6ra (interleukin 6 receptor, alpha)
- Irf1 (interferon regulatory factor 1)
- Irf4 (interferon regulatory factor 4)
- Jak2 (Janus kinase 2)
- Jak3 (Janus kinase 3)
- Kmt2a (lysine (K)-specific methyltransferase 2A)
- Lef1 (lymphoid enhancer binding factor 1)
- Lgals1 (lectin, galactose binding, soluble 1)
- Loxl3 (lysyl oxidase-like 3)
- Ly9 (lymphocyte antigen 9)
- Malt1 (MALT1 paracaspase)
- Men1 (multiple endocrine neoplasia 1)
- Mir301 (microRNA 301)
- Mir326 (microRNA 326)
- Mtor (mechanistic target of rapamycin kinase)
- Myb (Myb proto-oncogene, transcription factor)
- Nfkbid (nuclear factor of kappa light polypeptide gene enhancer in B cells inhibitor, delta)
- Nfkbiz (nuclear factor of kappa light polypeptide gene enhancer in B cells inhibitor, zeta)
- Nlrp3 (NLR family, pyrin domain containing 3)
- Opa1 (OPA1, mitochondrial dynamin like GTPase)
- Otud5 (OTU domain containing 5)
- Pck1 (phosphoenolpyruvate carboxykinase 1, cytosolic)
- Pf4 (platelet factor 4)
- Prkcz (protein kinase C, zeta)
- Rara (retinoic acid receptor, alpha)
- Rc3h1 (RING CCCH (C3H) domains 1)
- Rc3h2 (ring finger and CCCH-type zinc finger domains 2)
- Relb (Relb proto-oncogene, NFKB subunit)
- Ripk2 (receptor (TNFRSF)-interacting serine-threonine kinase 2)
- Rora (RAR-related orphan receptor alpha)
- Rorc (RAR-related orphan receptor gamma)
- Sema4a (sema domain, immunoglobulin domain (Ig), transmembrane domain (TM) and short cytoplasmic domain, (semaphorin) 4A)
- Slamf6 (SLAM family member 6)
- Smad7 (SMAD family member 7)
- Socs5 (suppressor of cytokine signaling 5)
- Spn (sialophorin)
- Stat3 (signal transducer and activator of transcription 3)
- Stat4 (signal transducer and activator of transcription 4)
- Stat5a (signal transducer and activator of transcription 5A)
- Stat6 (signal transducer and activator of transcription 6)
- Tbx21 (T-box 21)
- Tgfb1 (transforming growth factor, beta 1)
- Tmem98 (transmembrane protein 98)
- Tnfsf18 (tumor necrosis factor (ligand) superfamily, member 18)
- Tnfsf4 (tumor necrosis factor (ligand) superfamily, member 4)
- Tsc1 (TSC complex subunit 1)
- Zbtb7b (zinc finger and BTB domain containing 7B)
- Zc3h12a (zinc finger CCCH type containing 12A)
- Zfp35 (zinc finger protein 35)

Gene list: GOBP_T_CELL_DIFFERENTIATION_INVOLVED_IN_IMMUNE_RESPONSE
T cell differentiation involved in immune response
Exact source: GO:0002292
